# nephronophthisis 9

Organism: Xenopus laevis
Source: Alliance of Genome Resources disease annotations
Evidence codes: IEA electronic annotation

A nephronophthisis that has material basis in homozygous mutation in the NEK8 gene on chromosome 17q11.

Associated genes (1):
- nek8.S (NIMA-related kinase 8 S homeolog): implicated via orthology, IEA based on NEK8 (Hsa)

Identifier: DOID:0111120
Synonyms: NPHP9
Parent terms: is a nephronophthisis
